# RNA-3'-phosphate cyclase activity

Organism: Bos taurus
Source: Gene Ontology annotations
Aspect: molecular function
Evidence codes: IBA biological aspect of ancestor; IEA electronic annotation; ISS sequence or structural similarity

Catalysis of the reaction: ATP + RNA 3'-terminal-phosphate = AMP + diphosphate + RNA terminal-2',3'-cyclic-phosphate.

Genes annotated directly (1):
- RTCA (RNA 3'-terminal phosphate cyclase): enables, IEA; ISS; IBA

Identifier: GO:0003963
Parent terms: is a cyclase activity; is a ligase activity, forming phosphoric ester bonds; is a catalytic activity, acting on RNA
